# mitochondrial DNA depletion syndrome 7

Organism: Rattus norvegicus
Source: Rat Genome Database disease ontology annotations
Evidence codes: ISO sequence orthology; ISS sequence or structural similarity

A mitochondrial DNA depletion syndrome that is characterized by progressive ataxia, hypotonia, hyporeflexia, athetosis and sensory impairment and has material basis in autosomal recessive homozygous or compound heterozygous mutation in the C10ORF2 gene, which encodes the twinkle and twinky proteins, on chromosome 10q24.

Genes annotated directly (1):
- Twnk (twinkle mtDNA helicase): ISO from OMIM; ISO from ClinVar PMID:16135556; ISS from MouseDO

Identifier: DOID:0080126
Synonyms: infantile onset spinocerebellar ataxia; IOSCA; mitochondrial DNA depletion syndrome 7 (hepatocerebral type); MITOCHONDRIAL HEPATOPATHY; MTDPS7; OHAHA syndrome
Parent terms: is a autosomal recessive cerebellar ataxia; is a Mitochondrial DNA Depletion Syndrome, Hepatocerebral Form, Autosomal Recessive
